Organism: Homo sapiens
Source: miEAA, miRPathDB GO Biological process mature

microRNAs (7):
hsa-miR-135a-5p, hsa-miR-144-5p, hsa-miR-148a-3p, hsa-miR-195-5p, hsa-miR-199a-3p, hsa-miR-205-5p, hsa-miR-490-5p

microRNA set: amyloid precursor protein catabolic process
